Sarcoglycan alpha (SGCA)
Therapeutic Target Database, clinical trial target

Gene: SGCA
Synonyms: SGCA; Dystroglycan2; Alphasarcoglycan; AlphaSG; Adhalin; 50DAG; 50 kDa dystrophinassociated glycoprotein
Class: Sarcoglycan
Function: Component of the sarcoglycan complex, a subcomplex of the dystrophin-glycoprotein complex which forms a link between the F-actin cytoskeleton and the extracellular matrix.

Drugs by highest clinical status
Phase 1/2: SRP-9004
Phase 1: rAAV1.tMCK.human-alpha-sarcoglycan (modulator)
